Organism: Caenorhabditis elegans
Source: WormEnrichr library GO Molecular Function AutoRIF Predicted zscore
Set type: genes predicted for the term from their co-expression with genes already linked to it

Genes (200):
madd-2 dsh-1 F26F12.3 F37A4.6 fmi-1 snx-27 bbs-9 F21C10.3 arrd-15 scpl-3 mks-3 che-2 jnk-1 pmk-2 F57C7.4 F33G12.6 syg-1 dyf-13 lrch-1 lad-2 inpp-1 nphp-1 Y43F8C.3 toca-1 ptp-1
ric-19 mapk-15 anoh-2 C56G2.4 unc-14 ast-1 unc-5 Y106G6G.2 lgc-4 Y39G10AR.11 syg-2 dyf-2 lrk-1 dma-1 sdc-3 coh-1 unc-6 bug-1 rpm-1 nlr-1 B0198.3 ift-139 nhr-194 F47G4.4 syd-1
mig-10 cutl-26 set-19 daf-10 sma-9 osm-1 miz-1 ten-1 grk-1 unc-30 zchc-1A dpy-21 sax-3 lim-4 egl-46 K05F1.6 che-3 ceh-31 set-16 osm-12 F13E9.11 lntl-1 dip-2 pac-1 spc-1
ift-74 lgl-1 ptp-3 max-1 F28E10.1 lim-7 F07A5.4 W03G11.4 F52B10.3 Y73F8A.5 cdh-4 igcm-2 acy-1 osg-1 dep-1 ddr-2 cam-1 cdh-3 twf-2 del-2 Y64G10A.7 rpi-2 F25F8.1 aptf-1 daf-19
syd-9 crb-1 din-1 unc-3 bbs-1 Y9C2UA.1 osm-5 magi-1 chd-3 unc-86 cpna-5 C35E7.4 F10E7.9 unc-73 rig-5 slo-1 efn-4 sup-37 unc-24 ceh-22 unc-70 bbs-2 zag-1 lin-59 cbp-1
ppm-1.H jmjd-3.1 syd-2 plx-2 anoh-1 lgc-20 vab-3 jac-1 rig-1 sfrp-1 zoo-1 dpy-27 arl-3 let-526 ptrg-1 dyf-18 mab-20 sor-1 unc-79 wdfy-3 ncam-1 egl-30 mig-38 C06B8.7 F32D1.3
ZK287.1 lin-17 unc-115 tbx-2 tol-1 nrx-1 aat-3 Y105E8A.34 zig-8 daf-3 K04F10.2 xbx-1 K09F5.6 che-11 F59B2.8 dyf-1 F14B4.1 gogo-1 ncx-3 rsf-1 cls-3 ZK792.7 aex-3 gpr-158 ldb-1
bbs-8 nsy-1 agr-1 fmil-1 chd-7 myrf-2 Y102A11A.9 unc-44 gcy-8 toe-4 che-12 hmr-1 ZK813.5 ebax-1 ttx-1 gei-8 cnt-2 dpy-22 ugt-59 R04E5.8 ceh-6 F46H5.4 eri-12 arrd-4 zfp-1

Set: DNA secondary structure binding (GO:0000217)
